Kinase: MAPK9 (mitogen-activated protein kinase 9)
Species: Homo sapiens
Database: KEA3, PhosD.All library
Content: substrates predicted by PhosD

Predicted substrates (957):
KLF8, ZNF24, PRAM1, ESR2, RSPH14, PRKAR2A, PARD3B, RARG, PSMC3IP, PARD3, AURKA, MAPK7, TXNIP, TP53RK, SSRP1, THRA, PPARGC1A, MATR3, PPP1R13L, GTF2F1, NOTCH4, TRIM27, MAP3K8, S100B, CBX5,
MMS19, NR2F2, PRKCD, MAPK11, ECT2, WASL, NR2F1, KMT2C, CDK9, PSMD6, NEK6, PLK1, TP73, EEF2K, RET, SNAI2, CENPB, EHMT2, PPP2R1B, ZNF638, SRBD1, PRKCQ, SOX4, PABPC4, DHX15,
CFTR, JDP2, ZFHX3, ATF3, TERF1, COP1, RCOR1, TGFBR2, MECOM, S100A8, RFC3, IL6R, SUZ12, GOPC, ALYREF, MNAT1, MPDZ, AP2A1, ZNF33B, SRI, NBN, PPARD, TARDBP, SMARCA5, JAK1,
DMTF1, PAXIP1, ZNF8, FOXG1, SOCS1, HIPK1, MEIS1, PNKP, GPATCH8, TRIP10, SIX3, SMARCC2, DHX9, CTCF, TIAL1, STAT2, CAPN11, MNDA, TTC3, MAPK4, SLC25A12, NKX2-5, AP1G1, GTF2F2, SRSF1,
CPSF7, PKP3, BMPR2, E2F4, SDF4, FGR, ERBB4, NFKBIZ, TAF4, TBP, H3-3A, ARID1B, TRIM8, MCPH1, SOCS7, MOK, ADNP, NFKB1, ZNF423, RUNX1, NFATC4, MAP3K13, ITSN1, HIPK3, PIAS1,
CBX6, HNRNPA1, CSNK1G2, GSK3A, HNRNPUL1, ATM, TP63, SRSF11, LIN28A, CDK6, DYRK1B, EPHB4, KPNA3, CDK4, DAPK1, POU3F3, MTA1, H3C13, CDKL3, ELK1, MAP3K3, SMARCA1, RBM4, PLAGL1, RBM27,
SHC1, PRKACA, PRKAR1B, MET, EPHA3, ARFGEF1, HNRNPH3, PRKD1, MEF2D, TIAM1, DVL2, EPHA5, RXRA, TEC, USP9X, RPA3, BATF, PTPN11, HNRNPH2, HNRNPC, SH3GLB1, ZBTB7A, CBX3, SMAD6, CAMK2B,
BAHD1, XRCC1, JUN, ZNF207, MYBBP1A, TGFBR1, CBX4, AKAP8, JAK2, HTT, FOXO1, SF3B1, XPO5, IKBKE, RAF1, HOXA9, HLTF, BCL6, CSNK2A2, COPS4, POU5F1, KPNA2, NCOR1, XPO1, STAT5A,
DDIT3, MPRIP, ATF1, RNF41, HMGB2, ERBB2, BARD1, POU2F2, CEBPE, NLK, RBM8A, ZNF385A, RIPK1, H1-2, DMAP1, NR2C2, LCK, CSNK1A1, CEBPA, SNAI1, PSMC3, SUPT5H, ELK3, MIDEAS, MCM5,
KPNA6, E2F7, SRPK3, HNRNPR, EN1, NCOR2, NR0B2, CDKN2C, BMI1, UHRF2, CTNND1, ZEB2, SPTBN1, KAT6A, CHD7, RBM48, STRBP, IGSF8, HNRNPA2B1, IFNAR2, FOXO4, PDS5A, RYBP, SMAD5, FGFR4,
ASH2L, CTTN, SYNCRIP, SYMPK, APBB2, NABP2, ESRP2, THRB, PTBP1, PLEKHF2, PHYHIP, PTK2B, BRCA1, SPTAN1, EMX1, DTX3L, ARFGEF2, CILK1, SF3A2, LRSAM1, ZBTB2, RPS6KA6, POT1, TBC1D4, MAPK1,
TAF9, NFYB, RANBP2, MTHFSD, BAIAP2L1, RPA4, TRIM46, ACTN1, ZNF512B, HNF1A, KPNA4, MAPK12, NCBP1, OBSL1, CHEK1, RFFL, NR1H2, RNF2, STK35, RFC4, RPL27, RNF128, LNX2, TRAF5, ARID2,
KPNB1, AP2B1, SMAD7, RBX1, RPL26, RIF1, CEBPD, YY1, ZDHHC17, HNRNPA3, TAB2, ZNF346, CDC5L, SMARCD1, HCFC1, S100A10, CDKN2A, S100A4, NR4A2, H2AC20, HNRNPD, ZBTB3, APTX, EGR2, STAP2,
ATF7, HCK, GRB2, HNRNPAB, PRKDC, SNRNP70, PPP2R5C, MAPK9, ARID4B, RANBP1, RNF20, CHD4, TSSK3, SLC25A13, HERC1, CDK5, NONO, ARRB1, ZHX2, DAAM1, SMAD2, MAPK10, RELA, MAPKAPK2, PRRX1,
NKX3-2, ROBO4, LEF1, CBX7, SRGAP3, TARBP2, FOSL2, ERBIN, RPL21, APC, SAFB, CCDC124, PRMT2, PRKCA, CEBPZ, SOX2, RORA, SYVN1, ABL1, CHUK, TP53, NOMO2, HNRNPF, UHRF1, ABL2,
MAPK3, PSG9, PAX2, RFC2, MRPS5, NXF3, FGFR3, KAT5, DAPK3, HOXA3, IFNAR1, HNRNPH1, BCL2L11, POU3F2, POU2F1, CSNK1E, FOSL1, COPS3, SF3B2, HOXC8, JAK3, INPP5D, ARRB2, PSG2, METAP2,
SYK, SMAD9, NUCB1, RPA1, TAF13, RASGRF1, HMGB1, PPFIBP1, BAZ1B, PHKG2, RPS6KB1, RBM26, TAF9B, IGF2BP2, CHD1, DYRK1A, MAP3K10, ZRANB2, GRK5, GFI1, CSNK1A1L, HPCA, PHOX2A, SAFB2, PPARA,
MEOX1, FLI1, DNMT1, ACTN4, ARID1A, MCM4, HNRNPM, ZHX3, DICER1, STAT6, RBM10, LSR, ILF3, GRIP1, HMG20A, MAP2K4, TRIM24, TEX10, RAI14, NF1, DVL1, RALY, CERT1, STK11, RBM39,
CHEK2, SMAD4, STAT1, STAU1, CLK2, MAP2K7, LRRK2, IL6ST, RUVBL2, RBBP6, SCAF11, EGFR, DAB2IP, EIF2AK2, NF2, SNRK, MFN2, RBM25, GATA3, RNF187, BACH1, DDX1, ASAP1, GIT2, BCAR3,
PHF21A, SMG1, NR1H4, PML, ZFR, ATF4, AMPH, IGF2BP3, TRIM2, RIPK2, RARB, NR2E3, PRKX, IGF2BP1, TTI2, NOC2L, TRIM39, YBX1, TTI1, MYO1E, RPS6KA2, RYK, RBM15, GSK3B, KAT8,
FOXO3, NUP50, IL1RAP, PTPRT, PAX5, IL22RA1, ORC4, TAOK2, ATF2, RIPK3, BATF3, RCHY1, PBK, NR2C1, RPL23A, PLK3, HNRNPL, NR5A1, PAX6, CTDP1, MAZ, DAXX, ZFPM2, IRS4, HOXC11,
ASCC3, CKAP5, RNF39, RPS6KC1, DPF2, HNRNPU, LYN, MEX3B, SF3B4, HUWE1, SNIP1, ATP5F1B, STAU2, SRPK1, H1-5, S100A2, NFE2L2, PBRM1, SPI1, TTF1, POU1F1, CHL1, PABPC1, FARSA, PARP1,
CLTC, PPP2R5A, ZBTB25, CNKSR1, KLF5, CEBPG, NTPCR, PIAS2, NUFIP1, BCL11A, AP1B1, NR1H3, PARP10, MSX1, RFC1, IFI16, CHD9, PRKACB, USP39, KAT7, TGIF1, MAP3K1, AP2A2, NFE2L1, BMX,
L3MBTL1, WDHD1, TP53BP2, EIF3A, RELB, DLX1, ZNF827, MSL2, CALU, VCP, CUL4B, RFWD3, KLF6, SOX10, MDC1, FLNA, EIF2S1, IL7R, JUND, CUL7, CUL2, ACVR1, RNF34, TRIP12, VASP,
NIPBL, PRKRA, RING1, RPS2, XRCC6, TAF6, BCL3, AKT1, HNRNPA0, SUPT6H, SNRPB2, MAPK6, HOXC4, IRF7, ZHX1, RPL26L1, H2AZ1, IL2RB, PJA2, RPS6KA5, HNF4A, TRIM55, ZNF668, VRK1, CLK3,
ZBTB16, PRKD2, NUP153, FOXP1, FN1, U2SURP, IRF3, CRK, PRKAA1, NUCB2, ANK2, BBX, UBQLN2, CBX8, EGR1, REL, MAFK, HNRNPCL1, NUCLEOLIN, MDM4, ASB2, TRIM33, LMO7, FLT1, SRSF2,
MYL9, IKBKB, MAP3K5, E2F1, ETS1, HTATSF1, CUL5, MAPK13, LIG3, NFKBIB, UNC119, SRPK2, NSD1, EP400, CUL4A, NOC3L, ANKRD2, HOXB13, HINFP, STK4, TAF11, RIC8A, CENPA, SMAD3, TRAF6,
MYO7A, S100A1, PSMD2, ESR1, PSMD10, VRK2, REST, GATA1, FGFR2, SSB, NR3C2, VDR, CELF1, ITGB4, MFN1, SRSF10, TRAF2, MSI2, ACVR1B, STAT4, MTOR, PRKCE, DNM2, FOXH1, IPO4,
EZH2, NMI, RFC5, CREBZF, NUMB, ZNF282, SCAF4, TAF8, PIAS3, HLA-A, CHTF18, RNPS1, PAX3, NFATC2, ITK, H2AX, MKRN1, PSMC5, ZMYND11, CSF2RB, IRAK1, DBNL, ZMAT2, ASH1L, BCR,
PSTPIP1, S100A6, MAP3K7, MRPL24, RUNX2, NTRK3, RARA, RUVBL1, CAPNS1, CBX1, CREB3, AR, FGFR1, ETS2, RBM22, SPIB, ASB9, TYK2, ATR, HHEX, MACF1, FYN, PPP3R1, WAPL, E2F5,
GRB10, HSF1, S100A11, FEM1C, TOPORS, H4C16, MAP2K1, CREB5, ENAH, CDK1, PTK2, CSNK1D, AHNAK, ADAR, LEPR, NR1I3, GPS1, SOX8, CAMK2G, DROSHA, NR4A1, CEBPB, HNRNPDL, VAV1, NFKB2,
RAVER1, CUL9, TRIM32, PDCD6, DAB2, EIF2AK4, JUNB, SIK1, G3BP1, EHMT1, SMARCD2, SRC, MAPK8IP1, VCAM1, TFDP1, PDGFRA, CAPN1, PRDM2, ERF, ARIH2, CTNNB1, TTK, ELF2, RPS24, EIF5A,
NR2F6, RBM14, CDK8, XPO7, SMAD1, TP53BP1, RNF8, RNF11, MCRS1, PPP2R1A, TERF2IP, WNK1, GHR, STAP1, RPL8, CBX2, MAP2K3, ATF7IP, MTA2, PIAS4, ALX4, ARHGEF17, PIK3R1, MEF2A, CREB1,
STAT3, KSR2, GPN1, SRSF9, CSNK2A1, AIM2, MCM2, CDK2, GTF2E2, ZNF420, KLF4, IRF5, H2BC21, WT1, PDGFRB, KLF1, STAT5B, TRRAP, EIF4G2, MAP3K14, ABR, CCAR1, AURKB, SP3, MKRN3,
ELAVL1, IL23R, FES, NXF1, MACROH2A1, SMARCD3, TRIM28, GLS, FER, NR3C1, IRS1, NOTCH1, TGM2, SP1, SOX12, MUL1, SUPT3H, RIOK3, PRKG1, NUAK2, NFATC3, EEA1, CSE1L, TNK2, BCL11B,
SMARCE1, ERG, GORASP1, BSG, SFPQ, PPP1R12A, PRMT3, PPARG, RPA2, STK16, HLA-B, PIR, RCN2, HIC1, KDM1A, MYO1F, ICAM1, GATA2, PDLIM7, CHD8, CAND1, IGF1R, IFRD1, SRF, GTF2H1,
RFX1, TAF15, PRRX2, MAPK14, SMARCC1, MTA3, ZNF521, WAS, SASH3, ORC1, CUL3, COPS2, ZNF496, G3BP2, RBFOX2, BTK, PSMD11, KPNA1, MEX3D, ASB16, CUL1, MAP3K12, MAFB, CDK3, DCAF1,
ALK, CSK, PRKAR1A, SNRNP200, DAZAP1, PGR, MAP3K11, FOS, SP100, HIPK2, CDK7, RANBP3, PATZ1, SBK1, MAPK8, CISH, NR1I2, MAPKAPK5, FUS, CHD3, NFKBIA, TRIM59, NUAK1, ZNF148, RAD51,
ANKRD28, PHF20, EWSR1, MAPK8IP2, ARHGEF2, KIF1A, TBK1
